# abnormal immune system morphology

Organism: Mus musculus
Source: Mouse Genome Informatics, Mammalian Phenotype annotations of single-gene genotypes
Further genes annotated only to more specific terms: 3600

any structural anomaly in the organs or cells associated with the development and formation of lymphocytes

Genes whose perturbation gives this phenotype (49):
- Adgrg3 (adhesion G protein-coupled receptor G3): Adgrg3<tm1Zgwg>/Adgrg3<tm1Zgwg> PMID:24113187
- Apoe (apolipoprotein E): Apoe<tm1Unc>/Apoe<tm1Unc> PMID:9541503
- Bcl6 (B cell leukemia/lymphoma 6): Bcl6<tm1Rdf>/Bcl6<tm1Rdf> PMID:9171827; Bcl6<tm2Rdf>/Bcl6<tm2Rdf> PMID:9171827
- Becn1 (beclin 1, autophagy related): Becn1<tm1Blev>/Becn1<+> PMID:14638851
- C3 (complement component 3): C3<tm1Crr>/C3<tm1Crr> PMID:9367154
- Ccl19 (C-C motif chemokine ligand 19): Ccl19<tm1Cys>/Ccl19<tm1Cys> PMID:17893676
- Cd22 (CD22 antigen): Cd22<tm3Lnit>/Cd22<tm3Lnit> PMID:23836650
- Cd40lg (CD40 ligand): Cd40lg<tm1Flv>/Cd40lg<tm1Flv> PMID:7882172
- Cish (cytokine inducible SH2-containing protein): Cish<tm1.2Cdon>/Cish<tm1.2Cdon> PMID:23727894
- Clec4a2 (C-type lectin domain family 4, member a2): Clec4a2<tm1Yiw>/Clec4a2<tm1Yiw> PMID:18204462
- Cmklr1 (chemerin chemokine-like receptor 1): Cmklr1<tm1Dgen>/Cmklr1<tm1Dgen> PMID:19841182
- Cr2 (complement receptor 2): Cr2<tm1Crr>/Cr2<tm1Crr> PMID:10779753
- Crispld2 (cysteine-rich secretory protein LCCL domain containing 2): Crispld2<tm1Lex>/Crispld2<tm1Lex>
- Cxcr4 (C-X-C motif chemokine receptor 4): Cxcr4<tm1.1Bala>/Cxcr4<+> PMID:22438253
- Dntt (deoxynucleotidyltransferase, terminal): Dntt<tm1Fwa>/Dntt<tm1Fwa> PMID:8356451
- Dock2 (dedicator of cyto-kinesis 2): Dock2<tm1Tsas>/Dock2<tm1Tsas> PMID:11518968
- E2f2 (E2F transcription factor 2): E2f2<tm1Zubi>/E2f2<tm1Zubi> PMID:11754817
- Ebi3 (Epstein-Barr virus induced gene 3): Ebi3<tm1Rsb>/Ebi3<tm1Rsb> PMID:12482940
- Fas (Fas cell surface death receptor): Fas<tm1.1Cgn>/Fas<tm1.1Cgn> PMID:15148335; Fas<lpr>/Fas<tm1.1Cgn> PMID:15148335
- Foxn1 (forkhead box N1): Foxn1<nu-str>/Foxn1<nu-str>
- Gnai2 (G protein subunit alpha i2): Gnai2<tm1Lbi>/Gnai2<tm1Lbi> PMID:8613481
- H2-Ab1 (histocompatibility 2, class II antigen A, beta 1): H2-Ab1<b-tm1Doi>/H2-Ab1<b-tm1Doi> PMID:1909605
- Hephl1 (hephaestin-like 1): Hephl1<cw>/Hephl1<cw> PMID:6092692
- Htra2 (HtrA serine peptidase 2): Htra2<mnd2>/Htra2<mnd2> PMID:18288109
- Il15 (interleukin 15): Il15<tm1Imx>/Il15<tm1Imx> PMID:10704459
- Il21r (interleukin 21 receptor): Il21r<tm1Kopf>/Il21r<tm1Kopf> PMID:17077330
- Irak3 (interleukin-1 receptor-associated kinase 3): Irak3<tm1Flv>/Irak3<tm1Flv> PMID:12150927
- Irf1 (interferon regulatory factor 1): Irf1<tm1Cwe>/Irf1<tm1Cwe> PMID:7957048
- Itgb7 (integrin beta 7): Itgb7<tm1Cgn>/Itgb7<tm1Cgn> PMID:8684468
- Lat (linker for activation of T cells): Lat<tm9Mal>/Lat<tm9Mal> PMID:23793062
- Lig4 (ligase IV, DNA, ATP-dependent): Lig4<tm2.1Fwa>/Lig4<tm2.1Fwa> PMID:20133615
- Lsp1 (lymphocyte specific 1): Lsp1<tm1Jejb>/Lsp1<tm1Jejb> PMID:10961883
- Lta (lymphotoxin A): Lta<tm1.1Sned>/Lta<tm1.1Sned> PMID:16705172
- Ltbr (lymphotoxin B receptor): Ltbr<tm1Kpf>/Ltbr<tm1Kpf> PMID:9697836
- Malt1 (MALT1 paracaspase): Malt1<tm1Vmd>/Malt1<tm1Vmd> PMID:14576442
- Map3k14 (mitogen-activated protein kinase kinase kinase 14): Map3k14<aly>/Map3k14<aly> PMID:17986312; Map3k14<aly>/Map3k14<aly> PMID:10319865
- Mir155 (microRNA 155): Mir155<tm1Rsky>/Mir155<tm1Rsky> PMID:17463289
- Nfkbib (nuclear factor of kappa light polypeptide gene enhancer in B cells inhibitor, beta): Nfkbib<tm1.2Rsch>/Nfkbib<tm1.2Rsch> PMID:20975042
- Nod2 (nucleotide-binding oligomerization domain containing 2): Nod2<tm1Jhgt>/Nod2<tm1Jhgt> PMID:17565376
- Nos2 (nitric oxide synthase 2, inducible): Nos2<tm1Lau>/Nos2<tm1Lau> PMID:15199408
- Npc2 (NPC intracellular cholesterol transporter 2): Npc2<Gt(LST105)Byg>/Npc2<Gt(LST105)Byg> PMID:17389239
- Serpinb9 (serine (or cysteine) peptidase inhibitor, clade B, member 9): Serpinb9<tm1.1Pib>/Serpinb9<tm1.1Pib> PMID:22801574
- Smad3 (SMAD family member 3): Smad3<tm1Cxd>/Smad3<tm1Cxd> PMID:10064594
- Tcf3 (transcription factor 3): Tcf3<tm2Wein>/Tcf3<tm2Wein> PMID:9584174
- Tnfrsf11b (tumor necrosis factor receptor superfamily, member 11b (osteoprotegerin)): Tnfrsf11b<tm1Eac>/Tnfrsf11b<tm1Eac> PMID:11160187
- Tnfsf11 (tumor necrosis factor (ligand) superfamily, member 11): Tnfsf11<tm1Pngr>/Tnfsf11<tm1Pngr> PMID:9950424
- Tnip1 (TNFAIP3 interacting protein 1): Tnip1<tm1.1Pcoh>/Tnip1<tm1.1Pcoh> PMID:21606507; Tnip1<tm1.2Pcoh>/Tnip1<tm1.2Pcoh> PMID:21606507
- Traf3ip2 (TRAF3 interacting protein 2): Traf3ip2<tm1.1Lix>/Traf3ip2<tm1.1Lix> PMID:15485634
- Xcl1 (chemokine (C motif) ligand 1): Xcl1<tm1.1Dnax>/Xcl1<tm1.1Dnax> PMID:21300913

Identifier: MP:0000685
Parent terms: is a immune system phenotype
Child terms with annotated genes: abnormal immune system cell morphology (2449); abnormal lymphatic vessel morphology (70); abnormal immune system organ morphology (2122); abnormal immune system development (622)
